# regulation of transmission of nerve impulse (GO:0051969)

Organism: Danio rerio
Source: FishEnrichr library GO Biological Process GeneRIF
Set type: genes linked to the term through PubMed papers that mention both

Genes (13):
glra1, asic4b, slc1a2b, panx1a, entpd1, asic4a, ctbp2l, snap25a, nsfa, ndrg4, ctbp1, asic2, kctd13
